Set: Destructive Arthritis
Species: Homo sapiens
Database: Harmonizome dataset DisGeNET Gene-Disease Associations
Link: https://www.disgenet.org/browser/0/1/0/C2348101
Set type: disease
Association: gene-disease associations curated from genetic association studies
Measurement: genetic association by data aggregation from genome-wide association and other genetic association studies

Genes (23):
POLDIP2, CRK, IL17A, ITGA2, GRAP2, IL1B, TIMP1, MAPK1, MAPK14, IL32, TNF, AHSA1, RNF19A, PIK3CG, TLR2, HMGB1, IL1A, AIMP2, IL6, NOD2, RASGRP2, ABCB1, JUN
